endoplasmic reticulum organization (GO:0007029)
Saccharomyces cerevisiae, YeastEnrichr library GO Biological Process 2018

Set type: genes annotated to a Gene Ontology biological process

Genes (33):
- DOP1 (Dop1p)
- SEC31 (Sec31p)
- ICE2 (Ice2p)
- MDY2 (Mdy2p)
- SCS2 (phosphatidylinositol-binding protein SCS2)
- SCS22 (phospholipid metabolism-regulating protein SCS22)
- TCB3 (Tcb3p)
- HER2 (glutamyl-tRNA(Gln) amidotransferase subunit HER2)
- MYO4 (myosin 4)
- RTN2 (Rtn2p)
- LNP1 (Lnp1p)
- EMP47 (Emp47p)
- RTN1 (Rtn1p)
- HER1 (Her1p)
- UIP5 (Uip5p)
- SHE3 (She3p)
- SWA2 (auxilin-like protein SWA2)
- TCB2 (tricalbin)
- GET4 (protein GET4)
- YPT11 (Rab family GTPase YPT11)
- SEC16 (COPII coat assembly protein SEC16)
- GET2 (GET complex subunit GET2)
- SEC8 (exocyst subunit SEC8)
- GET3 (guanine nucleotide exchange factor GET3)
- EMP46 (Emp46p)
- SEC5 (exocyst subunit SEC5)
- SWC3 (Swc3p)
- GET1 (GET complex subunit GET1)
- SEC3 (GTP-Rho binding exocyst subunit SEC3)
- YOP1 (Yop1p)
- TCB1 (tricalbin)
- IST2 (Ist2p)
- SEY1 (dynamin-like GTPase SEY1)
